3'-phosphoadenosine 5'-phosphosulfate metabolic process
Homo sapiens, Harmonizome dataset GO Biological Process Annotations 2015

The chemical reactions and pathways involving 3'-phosphoadenosine 5'-phosphosulfate, a naturally occurring mixed anhydride. It is an intermediate in the formation of a variety of sulfo compounds in biological systems. (Gene Ontology, GO_0050427)

Link: http://amigo.geneontology.org/amigo/term/GO:0050427
Set type: biological process

Genes (17):
- BPNT1 (3'(2'), 5'-bisphosphate nucleotidase 1)
- ENPP1 (ectonucleotide pyrophosphatase/phosphodiesterase 1)
- PAPSS1 (3'-phosphoadenosine 5'-phosphosulfate synthase 1)
- PAPSS2 (3'-phosphoadenosine 5'-phosphosulfate synthase 2)
- SLC26A1 (solute carrier family 26 member 1)
- SLC26A2 (solute carrier family 26 member 2)
- SLC35B2 (solute carrier family 35 member B2)
- SLC35B3 (solute carrier family 35 member B3)
- SULT1A1 (sulfotransferase family 1A member 1)
- SULT1A2 (sulfotransferase family 1A member 2)
- SULT1B1 (sulfotransferase family 1B member 1)
- SULT1C2 (sulfotransferase family 1C member 2)
- SULT1C4 (sulfotransferase family 1C member 4)
- SULT1E1 (sulfotransferase family 1E member 1)
- SULT2A1 (sulfotransferase family 2A member 1)
- SULT2B1 (sulfotransferase family 2B member 1)
- SULT4A1 (sulfotransferase family 4A member 1)
